# negative regulation of cell division (GO:0051782)

Organism: Caenorhabditis elegans
Source: WormEnrichr library GO Biological Process GeneRIF
Set type: genes linked to the term through PubMed papers that mention both

Genes (31):
- agef-1 (SEC7 domain-containing protein)
- arf-5 (ADP-ribosylation factor)
- bro-1 (Core-binding factor subunit beta homolog bro-1)
- ccm-3 (Programmed cell death protein 10 homolog)
- cep-1 (Transcription factor cep-1)
- cki-1 (Cyclin-dependent kinase inhibitor 1)
- cki-2 (Cyclin-dependent kinase inhibitor domain-containing protein)
- dapk-1 (Death-associated protein kinase dapk-1;non-specific serine/threonine protein kinase)
- dpy-26 (Condensin complex subunit dpy-26)
- dpy-27 (Chromosome condensation protein dpy-27)
- dpy-28 (Condensin complex subunit 1)
- dsh-2 (DiSHevelled related)
- egl-19 (Voltage-dependent L-type calcium channel subunit alpha)
- fzr-1 (Fizzy-related protein homolog)
- gck-1 (Germinal center kinase 1;non-specific serine/threonine protein kinase)
- let-23 (Receptor tyrosine-protein kinase let-23;receptor protein-tyrosine kinase)
- let-711 (CCR4-NOT transcription complex subunit let-711)
- lin-35 (Retinoblastoma-like protein homolog lin-35)
- mig-5 (Segment polarity protein dishevelled homolog mig-5)
- mpk-1 (Mitogen-activated protein kinase mpk-1)
- nmy-2 (Myosin-11)
- pinn-1 (Peptidyl-prolyl cis-trans isomerase)
- sacy-1 (RNA helicase)
- sas-5 (Spindle assembly abnormal protein 5)
- slo-1 (BK channel;Calcium-activated potassium channel slo-1)
- slo-2 (RCK N-terminal domain-containing protein)
- smcl-1 (Structural maintenance of chromosomes-like protein 1)
- sydn-1 (Synaptic defective enhancer 1)
- sys-1 (Beta-catenin homolog sys-1)
- unc-101 (AP-1 complex subunit mu-1-I;MHD domain-containing protein)
- unc-2 (Voltage-dependent calcium channel type A subunit alpha-1)
